PMC6224081-pone.0206811.s005.xlsx-chitosan-3D-UP-KEGG-Unnamed 2
Homo sapiens, Enrichr library Rummagene signatures

Study: PMC6224081
Set type: gene sets mined from supplementary tables of open-access papers
Resource: https://rummagene.com/

Labelled up (1154):
COL6A1, ABI2, SUMO1, MAGOHB, TRAF3, PEX13, SLC12A2, HSPA5, CCNG1, DMD, PGM3, FUT4, UTP15, RIOK1, PDGFRA, FER, RICTOR, PON2, UBE4A, UGGT2, ERCC4, IL13RA1, JAK2, PLXNC1, NME5,
EPB41L2, PRKCA, SAR1A, NUP107, ARHGEF12, ALG5, PI4K2B, VPS36, GSPT1, FGF7, DUSP6, ZFYVE16, PLD1, PEX3, RUNX1, MSI2, HSPA9, RCHY1, DLAT, ASAP1, AMY1B, ALG13, TAF5, FOS, PABPC1L,
RUNX1T1, ERLEC1, SIN3A, FPGT, PPM1B, GJA1, POLR2K, IDS, LAMA4, NARS2, HSPD1, CXCL5, ANAPC7, PEX1, TJP2, CHUK, DLG1, EIF4G2, EIF3A, UPF2, KDSR, CALM3, VAPA, ATP6V1D, IQGAP1,
PDE4D, LPCAT2, PCNA, PIGN, SDC2, ETS1, CLTC, PPP1R3C, ATP6V1C1, MAP3K1, GNG10, ANAPC4, BDKRB1, NMD3, UBE2B, DUSP16, STX12, CASP3, EXT1, PPARA, EPRS1, PLAA, BDKRB2, CHMP5, PAK2,
ATP5MC3, CPS1, UTP18, EIF4B, MFSD8, NSD3, NRAS, HNRNPA1L3, POLR2J3, EIF5B, AMY1C, VANGL1, INPP4A, RAPGEF2, JAK1, UTP14A, SSX2IP, WASF3, GTF2H2C_2, NFAT5, SELENOI, DGKE, CD2AP, FBXO5, HSD17B12,
AQR, SETD2, HSP90B2P, JAM3, SPRED1, DNM1L, ATM, NUP50, PDCD6IP, ITCH, TRAF6, PLOD2, SESN3, COL5A2, EIF2S1, ATP5F1C, VTA1, GALNT7, MLH3, SNAI2, JUN, BMAL1, XRN2, ERCC5, KMT5B,
PANK1, EIF2AK3, EFNA5, SGMS2, LDHB, XRN1, CLOCK, GSPT2, DUT, ABAT, CAB39L, MINPP1, COL1A2, CIRSR, HMGCR, SH3GLB1, PGM2, EDEM1, GUCY1A2, SLK, FAR2, SMG1, CHSY3, SEH1L, LRP6,
IDH1, FRS2, RAD51C, RAD50, ERO1B, PDGFD, ARF6, AP3B1, GNB4, SETD7, RAB27B, IL1B, XPA, CDC26, PSMA4, ALG10, SEMA6D, CHEK2, SOS1, CROT, IL1A, TFRC, RAB22A, SRSF6, SOD2,
GNA13, PRPF38A, IL18R1, COX7B, ITGAV, OXCT1, ATG4A, HNRNPA1L2, DDX46, AMY2B, GNAI1, PSD3, SMS, CAV1, BUB3, YWHAB, TAB2, NUMB, GNPNAT1, HNRNPA1, MSH6, SMAD5, CUL1, NMNAT2, CWC15,
SNAP25, RIGI, IDH3A, GALNT1, NFE2L2, BDNF, UGGT1, EPS15, NCBP1, CXCL1, NDUFS4, SPCS3, FZD3, PPP2R5C, FN1, TNFSF13B, C1GALT1C1, SEC24D, ABCB7, AGL, PEX2, STAG1, PRNP, GCLC, CYLD,
DIAPH2, UQCRC2, ASAP2, PAPSS2, REV3L, NOP58, SNRPA1, ITGA4, ACP1, CPOX, BCL10, MGAT2, MYL12B, LAMC1, MAGOH, STX17, PIGW, CTBP2, USP8, ANAPC5, CXCL3, CDC7, LIG4, GBE1, IFIT1,
CUL2, ORC2, CEPT1, DAB2, CDKN2A, GRIA3, JAG1, NANP, PAN3, DDX6, RAN, ZMAT3, TAF9B, PIGX, EHHADH, CREB3L2, DCTN4, ALDH1L2, PPP2R5A, ENO1, POLG2, DLD, ITGA2, PRKACB, EIF5,
GUCY1A1, VAMP7, PARVA, PPA2, NEDD4L, TPM1, RAD21, APAF1, SEC23A, EIF2S3B, IPMK, APPL1, BMPR1A, CNOT6, IMPA1, TIAM2, EIF1, CYCS, SLC8A1, MMUT, SMN2, BIRC8, RFC1, GEMIN2, CPSF2,
PIAS2, PRIM2, B3GALNT1, UPRT, EIF3F, DNAJC6, PAPOLA, MAP3K7, MRE11, TGFB2, AFDN, HDAC2, TAOK3, SIAH1, ETF1, GPD1L, XRCC5, AP1G1, CD164, SRP19, TARS3, LAMB1, PSMD1, UBQLN1, RB1,
HSP90AA4P, NUP153, TRA2A, SMAD1, NME7, CREB1, DNAJC3, NUP133, ATP5MG, PSMA3, EIF3E, TSC1, XPO1, ENOPH1, SMURF2, APIP, CSNK2A3, UBE2K, DCP2, AP3M1, UBE2D1, CRLS1, NECTIN3, MAP3K2, E2F3,
TNFSF11, DHFR2, RORA, SETDB2, PRICKLE2, PIGK, RFK, C1GALT1, IFNGR1, EIF4G3, KLHL9, NUP43, MTREX, PABPN1, HNRNPU, CCL7, HIBCH, IARS2, EIF2S2, CASP8, THOC2, IARS1, RABEP1, DCK, CTSC,
CREB5, PRPF38B, MTHFD2L, SRSF1, PRKAA1, PIGM, B3GNT5, ROCK1, SMC3, HERC4, ATXN3, SENP2, TJP1, TAF4B, ADK, UTP14C, TCERG1, EIF3H, U2SURP, ATP6V1A, ENTPD4, INHBA, KPNB1, GHR, ROBO1,
DNAJB11, RAP1B, DDX20, KYNU, CDC6, EXTL2, TGFBR2, CTNNB1, STAM2, PPP1CC, KITLG, PSMC6, RHOBTB1, AK3, DBT, SMAD4, ATF6, CANX, AASS, PPARGC1A, UBE2J1, PRPS2, ME1, UBE2NL, CHEK1,
NRP1, TAF7, PPID, DYNC2H1, RAP1A, XIAP, ATF2, UBQLN2, EEF1A1P5, CLCA2, ELK4, WASL, GTF2H3, GNAS, SLC33A1, CFL2, MALT1, SF3B6, TNC, LSM5, ATG4C, ADCY7, CNOT10, COL3A1, ACSL4,
REST, SVIP, MAPK8, ABCC4, AP4E1, VTI1B, ATG5, SEL1L, PPP2R5E, GSK3B, ABCA8, MAP3K20, BCAS2, KCNMA1, MPDZ, NARS1, MDN1, TNFSF15, SRP54, GFPT1, CDC5L, ABL2, GLCE, FBXL3, PSMD6,
IFNE, SSBP1, LCLAT1, WDR36, CDH2, ALDH1A3, NDUFA5, WNT2, SNAP23, ACAT1, SEMA3A, UBA6, CSAD, PIK3C2A, POLR3F, PDE7B, SEC63, TLR3, NBN, GNPTAB, ITGB1, FYN, MTR, PRPF40A, NAIP,
TNFAIP3, NTN4, SEPHS1, CUL3, PPP1CB, GTF2E1, PSMA5, SEC62, LYPLA1, NCBP2, LSM1, PAIP1, NCK1, RAD23B, PRKAR1A, NXT2, TRA2B, ABCA6, AGPAT4, IL6ST, PIKFYVE, PTK2, MAP3K5, RRM2B, CUL4B,
GNPDA2, CUL4A, PRKCI, HEATR1, DYNC1H1, PIK3CA, ATP6V0A2, RNGTT, TFDP2, INHBE, POMP, FGF16, CNOT2, EDEM3, PSMA1, CRNKL1, TRIP12, CSNK2A1, TAB3, CAB39, WNT5A, SPTLC2, HMGCS1, AUH, MAPK1,
MAD2L1, GALNT12, STK3, RRAS2, TRAF5, PPA1, SGPP1, SPIRE1, STON1-GTF2A1L, SHC4, CNOT4, SMAD2, LAMP2, STRAP, RPE, IL1RAP, GTF2A2, NAT2, ORC4, SRSF5, CALD1, CD44, PCF11, PIK3C3, NUDT9,
SCARB2, EIF3J, CDC23, ATP2B4, NAE1, ALG6, AGPS, ATP5MGL, AMY1A, AGA, EIF4E, NUP58, MME, ABCA1, KCNJ15, DDX3X, B3GNT2, DAAM1, RNMT, PDE1A, BCAT1, STT3B, UBE2D3, EIF2AK2, SSR1,
RNF125, SKP2, FAS, HSPA4L, FZD1, MDM2, ELOC, EFNB2, CHSY1, PSMA2, SRSF8, SUV39H2, SUCLG2, LIFR, DPYD, YWHAZ, SRSF4, PDHX, AKT3, TAF1, FECH, OAT, IFT57, HCLS1, CCNG2,
PDE7A, SNRPB2, CDKN2B, MAP4K4, CLN5, ULK2, SYNJ1, NNT, TBPL1, PSMC2, GCLM, CACYBP, DHX15, MAN2A1, PSMB7, HSPH1, CDC14C, PRPF18, CD36, ETNK1, IL1R1, LAMTOR3, ATG12, SNRPD3, PIK3R1,
SEC11C, PLA2G12A, SMC1A, PDK1, SQLE, TNFSF4, LAP3, ORC5, NUDT12, ADAM10, EGFR, CNOT1, MPHOSPH10, ARHGEF6, CXCL6, SAR1B, STX7, MAP4K3, ACADM, SRP72, PLCB1, PALS1, BPGM, HPRT1, PAICS,
SEMA5A, ORC3, EPHA4, TANK, SOCS5, MDM4, LMAN1, CDC40, TNXB, RBM17, POLR2J2, RARS1, RASGRP1, VTI1A, EGLN1, TRAM1, RPP40, IFNAR1, DIS3, CCDC6, MSMO1, STK36, TUSC3, DCN, RBL2,
WDR43, HNRNPM, BECN1, UPF3A, FZD6, PANK3, NAA38, THOC7, RAB11A, CCL20, EIF2S3, GNAI3, DOCK1, CNOT6L, PRKAA2, SOCS4, FMN2, TSLP, EDNRB, RBM25, RFC4, NUP35, ACOX1, EPB41L3, PIK3R3,
KRAS, FAR1, YOD1, CDC16, RBMX, LIPG, POLR3B, SMAD9, CAMK2D, MCEE, RAB11FIP2, CBLB, IRS1, BIRC6, HERC1, ACSL3, CSTF3, NAMPT, MAP3K4, SDHA, PPP2R3A, ASAH1, PNN, ZFYVE9, ACAP2,
FANCL, PPP1R12A, CCNH, NSD1, UGDH, TAF2, SH3KBP1, RDX, LAMA2, TARS1, RALBP1, AMY2A, HNRNPA3, TAOK1, HGF, THOC1, B4GALT6, SRP9, PPP3CA, MYL12A, POLR2J, IRAK3, CAV2, PIP4K2A, CSNK1A1,
GPD2, PSMD14, B4GALT4, NUDT5, RPS6KA3, GTF2H1, STK4, PTS, OCLN, ITPR2, CDK6, WDR3, FGF2, TIAM1, AZI2, SKIC3, DNAJA1, PLA2R1, PHKB, NUP98, CXCL2, CSGALNACT2, RBPJ, UGCG, SLU7,
ZCCHC7, CMPK1, SESN1, HSP90B1, PDE8A, CDC14B, MAP2K4, CPSF6, DDX5, DNAJA2, IRAK4, RASA2, MBOAT2, POLR2B, GGPS1, SUCLA2, APC, SOS2, FH, SNRPD1, KIDINS220, TGDS, CYFIP2, C5, ARG2,
YES1, EIF2AK4, TBK1, UQCRB, CD47, VAMP4, NAT1, SF3B1, ROCK2, NGLY1, LIPT1, RCOR1, COL4A5, PTEN, GDA, HBS1L, NDUFS1, RIOK2, IFIH1, ENPP1, MITF, GTPBP4, CUL5, WWP1, UPF3B,
ITGA1, LMO7, SEC24B, PTGFR, GNG12, MAML2, KAT2B, SAP18, NT5E, PDSS1, ADAM17, PPM1A, PPP2CA, CFLAR, BPNT1, SLIT2, EEF1A1, P4HA1, TLR4, COX11, ARHGAP5, UBA3, PDGFC, DYNC1LI2, PNPT1,
TGS1, MNAT1, ATR, RAP1BL, PPP3R1, PPM1D, GTF2H2, NDUFA12, BAG2, MAN1A1, CACNA2D1, BRCA2, ARPC3, GTF2B, ERO1A, SDHD, ADO, PAPOLG, SNRPE, BMPR2, TAF9, TPR, ERCC6, SRSF3, TOB1,
DCLRE1C, TPP1, F2R, CAPN2, POLR3G, PIGL, GTF2H5, AP1S2, C1D, MAT2B, UBR5, SEC23B, CLDN11, SGMS1, CCNA2, DPM1, SYNJ2, BET1, MSH3, HSD17B4, STON1, PRKG1, UBA2, VPS45, PTPRF,
STAG2, NCBP2L, MAN1A2, CARD6, CD55, DYNC1LI1, ABCA5, NDUFB3, GNL2, GNG2, NLK, NCKAP1, STAT1, RPS6KB1, EIF2AK1, LPGAT1, PHAX, PDSS2, DBF4, GRK3, ERCC8, ITGB8, SUGT1, MKNK1, ACVR2A,
MSH2, PSMD12, BHLHE41, SEC61B, SCP2, TNXA, DDX42, AADAT, LEPR, RANBP2, UBE2Q2, EDNRA, CBL, TAF13, SPTLC1, GLS, ATP2B1, NF1, ITPR1, BMS1, BIRC2, ADSS2, ENAH, IQGAP2, MBTPS2,
HIF1A, PIAS1, SGCB, RPS6KA6, EEA1, ABCC5, PLRG1, TPK1, GNAQ, RHOQ, VPS37A, FCF1, GCH1, OSMR, PRKDC, HSP90AA1, GTF2H2C, NUCLEOLIN, VPS4B, STX16, ENTPD5, ACSS3, CDO1, GOSR1, BDH2,
CYP2U1, EREG, CYP2R1, SEC24A, UBE2W, XPOT, RAB5A, IFIT1B, ASH1L, ERBIN, SGCD, FBXW7, MYO10, DARS1, ADPRM, TBL1XR1, PRKAR2B, ABCD3, UBE2H, ATP6V1G1, CNOT7, UBE3A, PPAT, PIGF, WDR75,
FARSB, ACER3, TAF5L, CMAS, MTAP, DYNC1I2, NMRK1, MET, TRNT1, PPP2R2A, PLA2G4A, FGF18, DHX36, DNAJC10, TFAM, PTPN11, PAFAH1B2, RALA, PSME4, SSR3, NUP54, SIKE1, UBE2E1, LPAR1, GAB1,
ACADSB, UAP1, MAP3K13, SRGAP1, TGFBR1, RPEL1, EXOSC6, ITGA8, WARS2, UGP2, PAFAH1B1, AMD1, ABCB10, RBM28, GART, SEMA3C, CSTF2T, PIK3CB, ACKR3, XRCC4, AP4S1, MTHFD2, FUT8, RAD54B, ANAPC13,
NEDD4, ALG10B, SMN1, DYNC2LI1, CRK, RASA1, ALG9, MARCKS, PIK3R4, TRPC1, SYF2, PPP2R3C, ATP5PB, MID1, CDC27, PANK2, IDE, ABCA9, INPP4B, CTSO, GALC, SRSF10, STX6, NUDT21, EXOSC7,
FOXO3, GTF2F2, GTF2A1, BMPR1B, PMAIP1, GALNT5, PRKAB2, CNOT8, RIPK2, DTX3L, CDK7, ANGPT1, CHMP2B, SRSF7, GPAM, CASK, SEPSECS, PTGS2, TRIM37, DHFR, CHPT1, PPP2R1B, PGAP1, UBE2N, SNW1,
CDC42, TAF1L, DCTN6, PIGA
